Transcription factor: NFYA (nuclear transcription factor Y subunit alpha)
Species: Homo sapiens
Database: ChEA3 tissue library, hematopoietic
Content: genes co-expressed with the factor in samples of this tissue

Co-expressed genes (300):
ATP6V0CP2, AC007899.3, RP11-709A23.2, PNPT1P2, RP11-281P11.1, ZNF474, RP11-156P1.2, IGHV5-78, ZNF689, RP11-367O10.1, NBR2, TINF2, TSC1, ZNF506, TMTC4, RP11-972P1.8, SUPT3H, UBE2B, HMHB1, ZNF430, RP11-1017G21.3, BOLA2P2, YBX3, EMC9, YBX3P1,
ZNF830, SPRY3, SLC35F5, SRP54, HIPK1, USP9Y, RBBP4, ATP5MGL, SYNJ2BP, RP11-599B13.6, GAB1, RP11-318G8.2, NFE2L2, RP4-590F24.1, CTC-559E9.6, RP11-18O11.2, RP11-255H23.2, RNF19BPY, LDLRAD4, RFC5, LGALS14, IL16, RAP1BP3, XIAP, RBP7,
CTC-431G16.3, RBPMS2P1, RP3-492P14.2, CUBN, METAP1, RP11-40F6.1, LAT2, FASLG, TRMO, HERC6, FBXO32, VDAC1P11, ELFN2, CC2D1A, TMEM71, VDAC1P7, UBA7, CRYGS, NPIPB3, LUC7L3, AKIP1, E2F4, OR10V3P, VDAC1P2, LCN10,
AKR1B10P2, ST8SIA3, MYLK, PCBP1, MTMR6, TARS1, OSER1, EZH2, SEMA3B, ACTG1P19, CTB-14A14.2, UBTFL8, PKD2, MAP3K7CL, RPL30P14, PITPNC1, RP11-347C12.1, PDS5B, C12orf71, IP6K1, NOL10, CHURC1, AFAP1L1, GOLGA5P1, FGFR2,
FAM184B, HS3ST1, PPP4R1L, RP11-358L22.2, MIER3, MYO18A, POU2AF1, DIPK2B, NPIPB9, RUBCN, MIS18BP1, ZCWPW2, EIF5AL1, HIBADH, PRSS53, ZNF704, VDAC1P6, SAMD15, EZR, MLXIP, RP11-416L21.1, CNKSR1, RNF180, HMGB1P27, ATP6V1F,
SUSD3, IGDCC3, TXNDC15, CAPS, NREP, RBM28, ALDOAP2, GTPBP1, SHISAL2A, UBE3C, SLC47A1P1, CLDN18, PMAIP1, SEMA4B, DHRS2, ACTG1P12, OR1AB1P, SULT1A4, VDAC1, LRP5L, AC109815.2, SYNE2, NCBP2AS2, OR7E96P, SLC30A2,
ERC1, KLF13, RP11-549B18.3, PPP1R15B, LETM2, ZFP42, MBD2, BZW2, BCAS1, IPMK, LCN1, NUDC, SBSPON, RP11-451G4.2, LRIG1, CAPN10, TMEM233, RPL12P34, SLC44A3-AS1, DNAAF4, GPR173, CENPC, ANKAR, WDR26, MRPS12,
ZNF529, HSD17B13, PIK3R3, AC079776.4, MAPK3, PTPRD, LONRF2, BFAR, FAM221B, TPTE2P6, RPL35AP15, B3GNT6, ONECUT3, PDZK1, FAM133B, LIN7B, ZNF75A, SMIM35, MSLNL, RP4-593M8.1, NPIPB8, CCDC74A, OR7E157P, HIGD1AP10, RP13-926M18.1,
UNC119B, SNRPCP9, HERC2P8, ENPP7P7, HERC2P5, PNMA2, SNIP1, FMO9P, GAPDHP28, ZNF264, ARL17A, ZNF747, TIMM29, USP22, DENND2C, RBFOX3, ATP8A1, AKAP12, CCDC157, PHB1P11, RP11-339A11.1, TGIF1, RP3-363L9.1, PAICSP5, NDUFA3P1,
ATP5PBP7, SSBP2, CH17-258A22.4, AC092641.2, DDHD1, ARL14EP, CTD-3233P19.8, CX3CL1, AHCYP7, CCNYL1, SPATA2, AC111155.1, RP11-690D19.4, CACFD1, SFMBT2, CCDC200, TRAPPC10, CYRIB, IARS2P1, NPIPB5, VSIG10, RP11-345J4.5, HRC, FAM86FP, SULT1A3,
CYP4F11, LRRC37A17P, RP5-859M6.1, CERT1, AHCYP5, DSTNP2, AHSA1, PPP2R1B, TLR5, RUBCNL, CCDC40, HAP1, CPSF2, ATXN7L3B, MCMDC2, S1PR4, CEP290, FXYD3, PRORY, DOK6, ADGB, VAMP2, RPS24P16, TMEM135, EEF2KMT,
UBA52P7, VPS29, AHCYP2, NMT2, ABCB6, FAM74A4, CASQ2, NPIPB4, POLM, ZCCHC3, UBE2J1, KCNK7, UBBP2, RPS4XP20, STAMBPL1, AC139143.2, SLC16A1, RPL30P11, C14orf93, RD3, LIN54, ASXL2, RP11-2I17.1, GARS1, OR7A19P
